Endothelial cell, Aorta
Mus musculus, CellMarker 2.0

Cell Ontology: CL:0000115
Papers: Single-Cell RNA Sequencing Unveils Unique Transcriptomic Signatures of Organ-Specific Endothelial Cells. Circulation 2020 (PMID 32929989) | Fate and State of Vascular Smooth Muscle Cells in Atherosclerosis. Circulation 2021 (PMID 34029141) | A major role of TWEAK/Fn14 axis as a therapeutic target for post-angioplasty restenosis. EBioMedicine 2019 (PMID 31395500) | Single-cell transcriptome analysis reveals cellular heterogeneity in the ascending aortas of normal and high-fat diet-fed mice. Experimental & molecular medicine 2021 (PMID 34548614) | Different Roles of Stem/Progenitor Cells in Vascular Remodeling. Antioxidants & redox signaling 2020 (PMID 33107320) | Multiple cell types contribute to the atherosclerotic lesion fibrous cap by PDGFRβ and bioenergetic mechanisms. Nature metabolism 2021 (PMID 33619382) | Single-Cell RNA Sequencing and Assay for Transposase-Accessible Chromatin Using Sequencing Reveals Cellular and Molecular Dynamics of Aortic Aging in Mice. Arteriosclerosis, thrombosis, and vascular biology 2021 (PMID 34879708) | Single-cell RNA sequencing identifies an Il1rn /Trem1 macrophage subpopulation as a cellular target for mitigating the progression of thoracic aortic aneurysm and dissection ++. Cell discovery 2022 (PMID 35132073)
Tissue: Aorta
Condition: normal

Marker genes (19):
- C1qtnf9 (C1q and tumor necrosis factor related protein 9): experiment (PMID 34862465)
- Cavl: experiment (PMID 32929989)
- Cd36 (CD36 molecule): experiment (PMID 34879708)
- Cdh5 (cadherin 5): experiment (PMID 34822720)
- Cldn5 (claudin 5): experiment (PMID 34548614)
- Fabp4 (fatty acid binding protein 4, adipocyte): experiment (PMID 32929989)
- Gpihbp1 (GPI-anchored HDL-binding protein 1): experiment (PMID 34879708)
- Kdr (kinase insert domain protein receptor): reported as Flk1; review (PMID 33107320)
- Nos3 (nitric oxide synthase 3, endothelial cell): experiment (PMID 33619382)
- Pecam1 (platelet/endothelial cell adhesion molecule 1): experiment (PMID 33619382)
- Pecaml: experiment (PMID 32929989)
- Prox1 (prospero homeobox 1): experiment (PMID 34862465)
- Rgcc (regulator of cell cycle): experiment (PMID 34879708)
- Tek (TEK receptor tyrosine kinase): review (PMID 33107320)
- Tie1 (tyrosine kinase with immunoglobulin-like and EGF-like domains 1): experiment (PMID 34862465, 35132073)
- Vcam: review (PMID 34029141)
- Vcam1 (vascular cell adhesion molecule 1): reported as CD106; experiment (PMID 34822720)
- VE-cadherin: review (PMID 33107320)
- Vwf (Von Willebrand factor): experiment (PMID 34862465)
